# rhombomere 4 ventricular layer

Organism: Mus musculus
Source: Alliance of Genome Resources curated wild-type expression
Aspect: anatomical structure

Genes expressed here (3):
- Hoxb1 (homeobox B1): (TS18, knock-in reporter) PMID:11076756
- Msx3 (msh homeobox 3): (TS17, RNA in situ) PMID:8861099
- Phox2b (paired-like homeobox 2b): (TS18, immunohistochemistry) PMID:11076756; (TS17, immunohistochemistry) PMID:9374403

Identifier: EMAPA:16789
Parent terms: is a rhombomere ventricular layer; part of rhombomere 4 lateral wall
